Organism: Caenorhabditis elegans
Source: WormEnrichr library RNAi Phenotypes WormBase 2018
Set type: genes associated with a phenotype

Genes (34):
- ndub-3 (NADH dehydrogenase)
- ckb-2 (Choline kinase B2)
- cox-7C (Cytochrome c oxidase polypeptide VIIc)
- ckb-1 (Choline kinase B1)
- F36D3.8 (DUF1248 domain-containing protein)
- Y57G11C.1147 (Protein BRICK1)
- F19C7.5
- cox-6C (Mitochondrial cytochrome c oxidase subunit VIc/VIIs domain-containing protein)
- clec-163 (C-type LECtin)
- sdhb-1 (Succinate dehydrogenase)
- F45H10.2 (Cytochrome b-c1 complex subunit 8)
- nuo-2 (NADH dehydrogenase)
- pals-38 (Protein containing ALS2cr12 (ALS2CR12) signature)
- cyc-1 (Cytochrome c domain-containing protein)
- cox-4 (Cytochrome c oxidase subunit 4)
- F36D3.16 (DUF1248 domain-containing protein)
- smf-1 (NRAMP-like transporter smf-1)
- ucr-1 (Cytochrome b-c1 complex subunit 1, mitochondrial;Peptidase M16 C-terminal domain-containing protein)
- wht-3 (ABC transporter ATP-binding protein/permease wht-3;ABC transporter domain-containing protein)
- sdhd-1 (Putative succinate dehydrogenase)
- asp-7 (Peptidase A1 domain-containing protein)
- ucr-2.3 (Peptidase M16 N-terminal domain-containing protein)
- fbxa-136 (DUF38 domain-containing protein)
- K01D12.1 (Methyltransferase FkbM domain-containing protein)
- F14F9.4 (IBR domain-containing protein)
- cox-5B (COX5B-domain-containing protein)
- T02H6.11 (Cytochrome b-c1 complex subunit 7)
- smf-2 (NRAMP-like transporter smf-2)
- nuo-3 (NADH dehydrogenase)
- T09F5.10 (DUF1248 domain-containing protein)
- sftd-3 (Vesicle transport protein)
- asp-8 (Peptidase A1 domain-containing protein)
- prdx-2 (Peroxiredoxin prdx-2)
- nuo-1 (NADH dehydrogenase)

Gene list: chemical resistant WBPhenotype:0001502
